# elongator holoenzyme complex

Organism: Homo sapiens
Source: Gene Ontology annotations
Aspect: cellular component
Evidence codes: IBA biological aspect of ancestor; IDA direct assay; IEA electronic annotation; IPI physical interaction

A heterohexameric protein complex composed two discrete heterotrimeric subcomplexes that is involved in modification of wobble nucleosides in tRNA.

Genes annotated directly (6):
- ELP3 (elongator acetyltransferase complex subunit 3): part of, IDA PMID:22854966; IPI PMID:22854966; IBA
- ELP6 (elongator acetyltransferase complex subunit 6): part of, IDA PMID:22854966; IPI PMID:22854966; IEA; IBA
- ELP5 (elongator acetyltransferase complex subunit 5): part of, IDA PMID:22854966; IPI PMID:22854966; IEA; IBA
- ELP4 (elongator acetyltransferase complex subunit 4): part of, IDA PMID:22854966; IPI PMID:22854966; IEA; IBA
- ELP1 (elongator acetyltransferase complex subunit 1): part of, IDA PMID:22854966; IPI PMID:22854966; IDA PMID:26261306; IEA; 1 more
- ELP2 (elongator acetyltransferase complex subunit 2): part of, IDA PMID:22854966; IPI PMID:22854966; IEA; IBA

Identifier: GO:0033588
Parent terms: is a intracellular protein-containing complex; is a catalytic complex
